Organism: Nakaseomyces glabratus CBS 138
Source: Gene Ontology annotations
Aspect: biological process
Evidence codes: IDA direct assay

Genes annotated directly (1):
- CNH1: acts upstream of or within, IDA PMID:20942808

Further genes annotated to more specific terms (3):
- CAGL0L03476g
- ENA1
- TRK1 (Trk1p)

GO term: potassium ion transport
The directed movement of potassium ions (K+) into, out of or within a cell, or between cells, by means of some agent such as a transporter or pore.
Identifier: GO:0006813
Synonyms: cellular potassium ion transport
Parent terms: is a metal ion transport
Child terms with annotated genes: potassium ion transmembrane transport (4)
